1-phosphatidylinositol-4-phosphate 5-kinase activity
Caenorhabditis elegans, Gene Ontology annotations

Catalysis of the reaction: a 1-phosphatidyl-1D-myo-inositol 4-phosphate + ATP = a 1-phosphatidyl-1D-myo-inositol 4,5-bisphosphate + ADP + H+.

Identifier: GO:0016308
Synonyms: PIP5K
Parent terms: is a phosphatidylinositol kinase activity
Aspect: molecular function
Evidence codes: IBA biological aspect of ancestor; IMP mutant phenotype

Genes annotated directly (1):
- ppk-1 (PIPK domain-containing protein): enables, IMP PMID:18694560; IBA
